GO term: deNEDDylase activity
Species: Saccharomyces cerevisiae S288C
Database: Gene Ontology annotations
Description: An isopeptidase activity that cleaves NEDD8 from a target protein to which it is conjugated.
Identifier: GO:0019784
Synonyms: NEDD8-specific protease activity
Parent terms: is a ubiquitin-like protein peptidase activity
Aspect: molecular function
Evidence codes: IBA biological aspect of ancestor; NAS non-traceable author statement

Genes annotated directly (1):
- RRI1 (COP9 signalosome catalytic subunit RRI1): enables, IBA

Complexes and other annotated entities (1):
- COP9 signalosome complex: enables, NAS PMID:12446563
